Organism: Homo sapiens
Source: DSigDB
Evidence: PubChem bioassay activity

Targets (6):
- CYP3A4 (cytochrome P450 family 3 subfamily A member 4): Potency 2.5119 uM; Potency 5.0119 uM
- CYP2D6 (cytochrome P450 family 2 subfamily D member 6 (gene/pseudogene)): Potency 5.0119 uM; Potency 7.9433 uM
- EHMT2 (euchromatic histone lysine methyltransferase 2): Potency 33.5875 uM
- CYP19A1 (cytochrome P450 family 19 subfamily A member 1): Potency 29.8493 uM
- CYP1A2 (cytochrome P450 family 1 subfamily A member 2)
- DRD1 (dopamine receptor D1): Potency 14.1254 uM

Compound: dicyclomine
